Compound: meloxicam
Species: Homo sapiens
Database: DSigDB
Evidence: PubChem bioassay activity

Targets (3):
- AHR (aryl hydrocarbon receptor): Potency 61.1306 uM
- AR (androgen receptor): Potency 26.6032 uM
- ESR1 (estrogen receptor 1): Potency 21.1317 uM
